# immunodeficiency 132B

Organism: Rattus norvegicus
Source: Alliance of Genome Resources disease annotations
Evidence codes: IEA electronic annotation

A primary immunodeficiency disease that is characterized by recurrent upper and lower respiratory infections caused by various pathogens beginning in childhood, B-cell lymphoid hyperplasia, and dysregulation of T-cell subsets and function and that has material basis in heterozygous loss-of-function mutation in the TRAF3 gene on chromosome 14q32.

Associated genes (1):
- Traf3 (Tnf receptor-associated factor 3): implicated via orthology, IEA based on TRAF3 (Hsa)

Identifier: DOID:0061097
Synonyms: IMD132B
Parent terms: is a autosomal dominant disease; is a primary immunodeficiency disease
